increased necroptotic process
Mus musculus, Mouse Genome Informatics, Mammalian Phenotype annotations of single-gene genotypes

more than the expected amount or rate of necroptotic processes in the whole organism, tissue, or cell population

Identifier: MP:0014361
Synonyms: elevated necroptosis
Parent terms: is a abnormal necroptotic process

Genes whose perturbation gives this phenotype (1):
- Pja2 (praja ring finger ubiquitin ligase 2): Pja2<tm1.2Afel>/Pja2<tm1.2Afel> PMID:38379085
